# positive regulation of gene expression

Organism: Arabidopsis thaliana
Source: Gene Ontology annotations
Aspect: biological process
Evidence codes: IBA biological aspect of ancestor; IDA direct assay; IEA electronic annotation; IEP expression pattern; IGI genetic interaction; IMP mutant phenotype; IPI physical interaction

Any process that increases the frequency, rate or extent of gene expression. Gene expression is the process in which a gene's coding sequence is converted into a mature gene product (protein or RNA).

Genes annotated directly (34):
- AT3G12977 (NAC (No Apical Meristem) domain transcriptional regulator superfamily protein): acts upstream of or within, IDA PMID:30419294
- RGF2 (root meristem growth factor-like protein): involved in, IBA
- AT2G45620 (Nucleotidyltransferase family protein): involved in, IEA
- NAC025 (NAC domain containing protein 25): acts upstream of or within, IDA PMID:30419294
- RGF3 (root meristem growth factor): acts upstream of or within, IEP PMID:20798316 | involved in, IBA
- PKDM7D (Transcription factor jumonji (jmj) family protein / zinc finger (C5HC2 type) family protein): involved in, IMP (happens during meiotic cell cycle; occurs in PO:0020047) PMID:32572214
- AT2G21230 (Basic-leucine zipper (bZIP) transcription factor family protein): acts upstream of or within, IDA PMID:27402171 | involved in, IMP PMID:27402171
- RVE8 (Homeodomain-like superfamily protein): acts upstream of or within, IMP PMID:23638299
- RGF1 (root meristem growth factor 1): acts upstream of or within, IEP PMID:20798316 | involved in, IBA
- LBD15 (LOB domain-containing protein 15): acts upstream of or within, IDA PMID:29444288
- AT3G24120 (Homeodomain-like superfamily protein): acts upstream of or within, IDA PMID:26586833 | involved in, IBA
- NDF5 (NDH-dependent cyclic electron flow 5): acts upstream of or within, IMP PMID:19122188
- Y14 (RNA-binding (RRM/RBD/RNP motifs) family protein): acts upstream of or within, IEP PMID:21676911
- AT1G09060 (JmjC domain protein JMJ24): acts upstream of or within, IMP PMID:26119694
- AT2G46040 (ARID/BRIGHT AND ELM2 DNA-binding domain-containing protein): acts upstream of or within, IPI with DUO1 PMID:25057814 | involved in, IBA
- AT4G38495 (chromatin-remodeling complex subunit): involved in, IMP PMID:31418686
- AT4G11400 (ARID/BRIGHT DNA-binding, ELM2 domain and myb-like DNA-binding domain-containing protein): involved in, IBA
- NAC015 (NAC domain containing protein 15): acts upstream of or within, IEP PMID:20197506
- MMD1 (RING/FYVE/PHD zinc finger superfamily protein): involved in, IMP (happens during meiotic cell cycle; occurs in PO:0020047) PMID:32572214
- VND7 (vascular related NAC-domain protein 7): involved in, IMP PMID:16103214; IDA PMID:21284754
- AT3G03773 (HSP20-like chaperones superfamily protein): acts upstream of or within, IGI with AT4G02450 PMID:26163704
- MYB49 (myb domain protein 49): acts upstream of or within, IDA PMID:30782964
- UNE16 (Homeodomain-like superfamily protein): acts upstream of or within, IDA PMID:26586833 | involved in, IBA
- RGA1 (GRAS family transcription factor family protein): involved in, IGI with GAI (has input GA3OX1) PMID:11606552; IMP (has input GA3OX1) PMID:11606552
- AT1G23230 (mediator of RNA polymerase II transcription subunit): involved in, IBA
- REF6 (relative of early flowering 6): involved in, IMP PMID:30778176; IMP PMID:31418686; IMP PMID:33107825; IEA
- NAC070 (NAC domain containing protein 70): acts upstream of or within, IEP PMID:20197506
- MAGO (mago nashi family protein): acts upstream of or within, IEP PMID:21676911
- CLE8 (CLAVATA3/ESR-RELATED 8): acts upstream of or within, IMP PMID:22427333
- DREB1A (dehydration response element B1A): acts upstream of or within, IDA PMID:31477017
- PYM (partner of Y14-MAGO): acts upstream of or within, IEP PMID:21676911
- ELF6 (Zinc finger (C2H2 type) family protein / transcription factor jumonji (jmj) family protein): involved in, IMP PMID:33107825; IEA
- GAI (GRAS family transcription factor family protein): involved in, IGI with RGA1 (has input GA3OX1) PMID:11606552
- AT4G02450 (HSP20-like chaperones superfamily protein): acts upstream of or within, IGI with AT3G03773 PMID:26163704

Further genes annotated to more specific terms (58):
WDR5b, EMB3011, AT1G71730, S6K2, CPL3, ECT4, TIF3H1, CRB, AT5G10010, ATL5, SVR7, ECT2, ECT5, AtRZ-1c, AT5G39900, HSP101, RST1, PAB2, UBA1A, UBP5, AT5G46580, ECT8, PK1, AT2G25830, AT3G15120,
WDR5a, PDE338, AT1G21580, AT3G46610, AT2G18940, AT5G20220, AT1G05910, AT5G08650, B160, EMB2770, CP29, CLF, ECT3, XRN3, ELP1, UBA2A, RPL5B, AT3G15140, PEL1, AT5G63080, EDM2, AT2G17975, MRL1, LARP1a, FIE,
EMF1, RRP4, UPF3, CSP41A, ECT10, HEN2, AtRZ-1b, XRN2

Identifier: GO:0010628
Parent terms: is a regulation of gene expression; is a positive regulation of macromolecule biosynthetic process
Regulates: positively regulates gene expression
Child terms with annotated genes: negative regulation of heterochromatin formation (5); positive regulation of RNA splicing (3); positive regulation of translation (18); negative regulation of post-transcriptional gene silencing (8); negative regulation of gene silencing by regulatory ncRNA (4); positive regulation of gene expression, epigenetic (10); negative regulation of mRNA catabolic process (15); positive regulation of miRNA processing (1)
